Organism: Drosophila melanogaster
Source: Gene Ontology annotations
Aspect: biological process
Evidence codes: IBA biological aspect of ancestor; IDA direct assay

Genes annotated directly (4):
- Dad (Daughters against dpp): involved in, IBA
- Mad (Mothers against dpp): involved in, IDA PMID:9502733; IBA
- Med (Medea): involved in, IDA PMID:9502733; IBA
- Smox (Smad on X): involved in, IDA PMID:16098524; IBA

GO term: SMAD protein signal transduction
An intracellular signaling cassette that starts with the activation of a SMAD protein, leading to the formation of a complex with co-SMADs, which translocates to the nucleus and regulates transcription of specific target genes.
Identifier: GO:0060395
Parent terms: is a intracellular signaling cassette; part of cell surface receptor protein serine/threonine kinase signaling pathway
